Structure: embryonic dorsal epidermis (part 2 of 3)
Species: Drosophila melanogaster
Database: Alliance of Genome Resources curated wild-type expression
Description: Epidermis of the dorsal region of the embryo.
Identifier: FBbt:00005744
Parent terms: is a epidermis; is a dorsal ectoderm derivative; part of embryonic epidermis
Child terms with annotated genes: embryonic leading edge cell (40)

Genes expressed here, continued:
- CG14110: (embryonic stage 13, RNA in situ); (embryonic stage 14, RNA in situ); 2 more
- Tollo: (embryonic stage 13, RNA in situ) PMID:12617819
- TwdlN: (embryonic stage 16, RNA in situ); (embryonic stage 13, RNA in situ); 2 more
- CG32037: (embryonic stage 16, RNA in situ); (embryonic stage 15, RNA in situ); 2 more
- qless: (embryonic stage 16, RNA in situ); (embryonic stage 14, RNA in situ); 2 more
- CG31121: (embryonic stage 16, RNA in situ); (embryonic stage 14, RNA in situ); 2 more
- Chd64: (embryonic stage 14, RNA in situ); (embryonic stage 16, RNA in situ); 2 more
- miple2: (embryonic stage 14, RNA in situ); (embryonic stage 15, RNA in situ); 2 more
- Calr: (embryonic stage 16, RNA in situ); (embryonic stage 13, RNA in situ); 2 more
- ImpE1: (embryonic stage 15, RNA in situ); (embryonic stage 13, RNA in situ); 2 more
- Catsup: (embryonic stage 14, RNA in situ); (embryonic stage 13, RNA in situ); 2 more
- SP1029: (embryonic stage 14, RNA in situ); (embryonic stage 15, RNA in situ); 2 more
- ergic53: (embryonic stage 14, RNA in situ); (embryonic stage 15, RNA in situ); 2 more
- ps (pasilla): (embryonic stage 15, RNA in situ); (embryonic stage 14, RNA in situ); 2 more
- CG30467: (embryonic stage 14, RNA in situ); (embryonic stage 16, RNA in situ); 2 more
- Nrg: (embryonic stage 13, RNA in situ); (embryonic stage 14, RNA in situ); 2 more
- ImpL2 (Ecdysone-inducible gene L2): (embryonic stage 15, RNA in situ); (embryonic stage 13, RNA in situ); 2 more
- Unc-115b: (embryonic stage 15, RNA in situ); (embryonic stage 16, RNA in situ); 2 more
- Prx4: (embryonic stage 16, RNA in situ); (embryonic stage 15, RNA in situ); 2 more
- tkv: (embryonic stage 16, RNA in situ); (embryonic stage 13, RNA in situ); 2 more
- CG10737: (embryonic stage 16, RNA in situ); (embryonic stage 14, RNA in situ); 2 more
- Osi17: (embryonic stage 13, RNA in situ); (embryonic stage 16, RNA in situ); 2 more
- Grp170: (embryonic stage 16, RNA in situ); (embryonic stage 13, RNA in situ); 2 more
- CG4194 (uncharacterized protein): (embryonic stage 13, RNA in situ); (embryonic stage 14, RNA in situ); 2 more
- pasi1: (embryonic stage 14, RNA in situ); (embryonic stage 15, RNA in situ); 2 more
- CG9485: (embryonic stage 14, RNA in situ); (embryonic stage 13, RNA in situ); 2 more
- Cpr11A: (embryonic stage 15, RNA in situ); (embryonic stage 13, RNA in situ); 2 more
- nvy: (embryonic stage 13, RNA in situ); (embryonic stage 15, RNA in situ); 2 more
- parvin: (embryonic stage 13, immunohistochemistry) PMID:22454516
- CG15731: (embryonic stage 16, RNA in situ); (embryonic stage 14, RNA in situ); 2 more
- Tapdelta: (embryonic stage 13, RNA in situ); (embryonic stage 15, RNA in situ); 2 more
- Egfr: (embryonic stage 16, RNA in situ); (embryonic stage 15, RNA in situ); 2 more
- nkd: (embryonic stage 16, RNA in situ); (embryonic stage 13, RNA in situ); 2 more
- ed: (embryonic stage 13, RNA in situ); (embryonic stage 14, RNA in situ); 2 more
- Fbxl7: (embryonic stage 15, RNA in situ); (embryonic stage 13, RNA in situ); 2 more
- Hex-A: (embryonic stage 15, RNA in situ); (embryonic stage 14, RNA in situ); 2 more
- CG9411: (embryonic stage 15, RNA in situ); (embryonic stage 14, RNA in situ); 2 more
- Nt5b: (embryonic stage 13, RNA in situ); (embryonic stage 15, RNA in situ); 2 more
- PpD3: (embryonic stage 14, RNA in situ); (embryonic stage 16, RNA in situ); 2 more
- Ptr: (embryonic stage 15, RNA in situ); (embryonic stage 16, RNA in situ); 2 more
- Taf13: (embryonic stage 15, RNA in situ); (embryonic stage 14, RNA in situ); 2 more
- Esp: (embryonic stage 13, RNA in situ); (embryonic stage 15, RNA in situ); 2 more
- jbug: (embryonic stage 14, RNA in situ); (embryonic stage 13, RNA in situ); 2 more
- GstT4: (embryonic stage 16, RNA in situ); (embryonic stage 14, RNA in situ); 2 more
- Unc-115a: (embryonic stage 14, RNA in situ); (embryonic stage 16, RNA in situ); 2 more
- NetA (Netrin-A): (embryonic stage 15, RNA in situ); (embryonic stage 13, RNA in situ); 2 more
- shn: (embryonic stage 13, RNA in situ); (embryonic stage 16, RNA in situ); 2 more
- dco: (embryonic stage 16, RNA in situ); (embryonic stage 13, RNA in situ); 2 more
- MP1: (embryonic stage 14, RNA in situ); (embryonic stage 13, RNA in situ); 2 more
- Ptp4E: (embryonic stage 15, RNA in situ); (embryonic stage 16, RNA in situ); 2 more
- ft: (embryonic stage 13, RNA in situ); (embryonic stage 15, RNA in situ); 2 more
- Pdss2: (embryonic stage 13, RNA in situ); (embryonic stage 15, RNA in situ); 2 more
- bbg: (embryonic stage 15, RNA in situ); (embryonic stage 16, RNA in situ); 2 more
- Osi24: (embryonic stage 13, RNA in situ); (embryonic stage 14, RNA in situ); 2 more
- AMPdeam: (embryonic stage 15, RNA in situ); (embryonic stage 14, RNA in situ); 2 more
- CG7675: (embryonic stage 16, RNA in situ); (embryonic stage 15, RNA in situ); 2 more
- sel: (embryonic stage 13, RNA in situ); (embryonic stage 14, RNA in situ); 2 more
- Gnpnat: (embryonic stage 13, RNA in situ); (embryonic stage 16, RNA in situ); 2 more
- kni: (embryonic stage 16, RNA in situ); (embryonic stage 13, RNA in situ); 2 more
- Ccdc85: (embryonic stage 16, RNA in situ); (embryonic stage 13, RNA in situ); 2 more
- CG15203: (embryonic stage 14, RNA in situ); (embryonic stage 16, RNA in situ); 2 more
- Aldh-III: (embryonic stage 15, RNA in situ); (embryonic stage 13, RNA in situ); 2 more
- Ets98B: (embryonic stage 16, RNA in situ); (embryonic stage 14, RNA in situ); 2 more
- CG12206: (embryonic stage 14, RNA in situ); (embryonic stage 16, RNA in situ); 2 more
- Mvk: (embryonic stage 14, RNA in situ); (embryonic stage 13, RNA in situ); 2 more
- Dr: (embryonic stage 16, RNA in situ); (embryonic stage 13, RNA in situ); 2 more
- sn: (embryonic stage 13, RNA in situ); (embryonic stage 16, RNA in situ); 2 more
- TwdlW: (embryonic stage 15, RNA in situ); (embryonic stage 16, RNA in situ); 2 more
- gem: (embryonic stage 13, RNA in situ); (embryonic stage 15, RNA in situ); 2 more
- MsrA: (embryonic stage 13, RNA in situ); (embryonic stage 15, RNA in situ); 2 more
- grh (grainy head): (embryonic stage 16, RNA in situ); (embryonic stage 13, RNA in situ); 2 more
- Cyp18a1: (embryonic stage 16, RNA in situ); (embryonic stage 13, RNA in situ); 2 more
- Osi7: (embryonic stage 15, RNA in situ); (embryonic stage 14, RNA in situ); 2 more
- CG8066: (embryonic stage 13, RNA in situ); (embryonic stage 16, RNA in situ); 2 more
- CG42514: (embryonic stage 15, RNA in situ); (embryonic stage 14, RNA in situ); 2 more
- osy: (embryonic stage 16, RNA in situ); (embryonic stage 15, RNA in situ); 2 more
- CG14860: (embryonic stage 16, RNA in situ); (embryonic stage 13, RNA in situ); 2 more
- Dp1: (embryonic stage 14, RNA in situ); (embryonic stage 16, RNA in situ); 2 more
- CG13894: (embryonic stage 14, RNA in situ); (embryonic stage 15, RNA in situ); 2 more
- Myo31DF: (embryonic stage 16, RNA in situ); (embryonic stage 15, RNA in situ); 2 more
- abd-A: (embryonic stage 16, RNA in situ); (embryonic stage 13, RNA in situ); 2 more
- knk: (embryonic stage 16, RNA in situ); (embryonic stage 13, RNA in situ); 2 more
- Pak3: (embryonic stage 13, immunohistochemistry) PMID:20501591
- Gs2: (embryonic stage 14, RNA in situ); (embryonic stage 13, RNA in situ); 2 more
- Gcat: (embryonic stage 13, RNA in situ); (embryonic stage 16, RNA in situ); 2 more
- Tsp42Ef: (embryonic stage 14, RNA in situ); (embryonic stage 15, RNA in situ); 2 more
- Cyp4e2: (embryonic stage 13, RNA in situ); (embryonic stage 14, RNA in situ); 2 more
- CG4115: (embryonic stage 13, RNA in situ); (embryonic stage 15, RNA in situ); 2 more
- igl (igloo): (embryonic stage 16, RNA in situ); (embryonic stage 13, RNA in situ); 2 more
- so: (embryonic stage 13, RNA in situ); (embryonic stage 15, RNA in situ); 2 more
- CenB1A: (embryonic stage 16, RNA in situ); (embryonic stage 14, RNA in situ); 2 more
- Osi3: (embryonic stage 13, RNA in situ); (embryonic stage 15, RNA in situ); 2 more
- CG31344: (embryonic stage 16, RNA in situ); (embryonic stage 14, RNA in situ); 2 more
- Pbgs: (embryonic stage 14, RNA in situ); (embryonic stage 16, RNA in situ); 2 more
- vvl (ventral veins lacking): (embryonic stage 15, RNA in situ); (embryonic stage 14, RNA in situ); 2 more
- puc: (embryonic stage 14, in situ reporter) PMID:17915206; (embryonic stage 13, in situ reporter) PMID:17915206
- scaf (scarface): (embryonic stage 15, RNA in situ); (embryonic stage 16, RNA in situ); 2 more
- lbm: (embryonic stage 16, RNA in situ); (embryonic stage 15, RNA in situ); 2 more
- CG3777: (embryonic stage 13, RNA in situ); (embryonic stage 14, RNA in situ); 2 more
- Elovl7: (embryonic stage 15, RNA in situ); (embryonic stage 16, RNA in situ); 2 more
- ogre (optic ganglion reduced): (embryonic stage 15, RNA in situ); (embryonic stage 14, RNA in situ); 2 more
- CG3961: (embryonic stage 14, RNA in situ); (embryonic stage 15, RNA in situ); 2 more
- hgo: (embryonic stage 13, RNA in situ); (embryonic stage 14, RNA in situ); 2 more
- Best2: (embryonic stage 13, RNA in situ); (embryonic stage 14, RNA in situ); 2 more
- CG42268: (embryonic stage 16, RNA in situ); (embryonic stage 13, RNA in situ); 2 more
- EbpIII: (embryonic stage 13, RNA in situ); (embryonic stage 16, RNA in situ); 2 more
- Phk-3: (embryonic stage 16, RNA in situ); (embryonic stage 14, RNA in situ); 2 more
- Hacd1: (embryonic stage 14, RNA in situ); (embryonic stage 15, RNA in situ); 2 more
- drl: (embryonic stage 16, RNA in situ); (embryonic stage 15, RNA in situ); 2 more
- CG14042: (embryonic stage 16, RNA in situ); (embryonic stage 15, RNA in situ); 2 more
- CG17786 (uncharacterized protein): (embryonic stage 13, RNA in situ); (embryonic stage 14, RNA in situ); 2 more
- CG15080: (embryonic stage 14, RNA in situ); (embryonic stage 16, RNA in situ); 2 more
- GEFmeso (Guanine nucleotide exchange factor in mesoderm): (embryonic stage 15, RNA in situ); (embryonic stage 13, RNA in situ); 2 more
- sob: (embryonic stage 15, RNA in situ); (embryonic stage 14, RNA in situ); 2 more
- Cpr78Cc (Cuticular protein 78Cc): (embryonic stage 15, RNA in situ); (embryonic stage 14, RNA in situ); 2 more
- Mhcl: (embryonic stage 13, RNA in situ); (embryonic stage 14, RNA in situ); 2 more
- odd: (embryonic stage 16, RNA in situ); (embryonic stage 13, RNA in situ); 2 more
- CG4576: (embryonic stage 14, RNA in situ); (embryonic stage 13, RNA in situ); 2 more
- E(spl)m2-BFM: (embryonic stage 15, RNA in situ); (embryonic stage 14, RNA in situ); 2 more
- tmod: (embryonic stage 14, RNA in situ); (embryonic stage 15, RNA in situ); 2 more
- mtg: (embryonic stage 16, RNA in situ); (embryonic stage 14, RNA in situ); 2 more
- mgl: (embryonic stage 16, RNA in situ); (embryonic stage 14, RNA in situ); 2 more
- CG11353: (embryonic stage 14, RNA in situ); (embryonic stage 15, RNA in situ); 2 more
- Mes2: (embryonic stage 16, RNA in situ); (embryonic stage 15, RNA in situ); 2 more
- Idh: (embryonic stage 13, RNA in situ); (embryonic stage 14, RNA in situ); 2 more
- Pepck1 (Phosphoenolpyruvate carboxykinase 1): (embryonic stage 16, RNA in situ); (embryonic stage 15, RNA in situ); 2 more
- CG7299: (embryonic stage 13, RNA in situ); (embryonic stage 16, RNA in situ); 2 more
- Msp300: (embryonic stage 16, RNA in situ); (embryonic stage 14, RNA in situ); 2 more
- chas: (embryonic stage 14, RNA in situ); (embryonic stage 13, RNA in situ); 2 more
- kst: (embryonic stage 13, RNA in situ); (embryonic stage 15, RNA in situ); 2 more
- CG13875: (embryonic stage 15, RNA in situ); (embryonic stage 14, RNA in situ); 2 more
- Spred: (embryonic stage 13, RNA in situ); (embryonic stage 14, RNA in situ); 2 more
- Blimp-1: (embryonic stage 14, RNA in situ); (embryonic stage 13, RNA in situ); 2 more
- Mcm7: (embryonic stage 16, RNA in situ); (embryonic stage 13, RNA in situ); 2 more
- CG3588: (embryonic stage 16, RNA in situ); (embryonic stage 14, RNA in situ); 2 more
- CG42342: (embryonic stage 16, RNA in situ); (embryonic stage 14, RNA in situ); 2 more
- CG2961: (embryonic stage 13, RNA in situ); (embryonic stage 16, RNA in situ); 2 more
- Cortactin: (embryonic stage 13, RNA in situ); (embryonic stage 15, RNA in situ); 2 more
- Sec24CD: (embryonic stage 15, RNA in situ); (embryonic stage 16, RNA in situ); 2 more
- Mvd: (embryonic stage 14, RNA in situ); (embryonic stage 15, RNA in situ); 2 more
- CG6565: (embryonic stage 14, RNA in situ); (embryonic stage 15, RNA in situ); 2 more
- btsz: (embryonic stage 14, RNA in situ); (embryonic stage 15, RNA in situ); 2 more
- ara: (embryonic stage 15, RNA in situ); (embryonic stage 14, RNA in situ); 2 more
- CG14107: (embryonic stage 13, RNA in situ); (embryonic stage 14, RNA in situ); 2 more
- TwdlF: (embryonic stage 15, RNA in situ); (embryonic stage 14, RNA in situ); 2 more
- ems: (embryonic stage 14, RNA in situ); (embryonic stage 15, RNA in situ); 2 more
- zfh2: (embryonic stage 14, RNA in situ); (embryonic stage 15, RNA in situ); 2 more
- CG10126: (embryonic stage 16, RNA in situ); (embryonic stage 15, RNA in situ); 2 more
- CG9691 (uncharacterized protein): (embryonic stage 13, RNA in situ); (embryonic stage 16, RNA in situ); 2 more
- Cnb: (embryonic stage 16, RNA in situ); (embryonic stage 15, RNA in situ); 2 more
- CG10936: (embryonic stage 14, RNA in situ); (embryonic stage 13, RNA in situ); 2 more
- CG14395: (embryonic stage 13, RNA in situ); (embryonic stage 15, RNA in situ); 2 more
- CG17292: (embryonic stage 13, RNA in situ); (embryonic stage 15, RNA in situ); 2 more
- Wdr62: (embryonic stage 13, RNA in situ); (embryonic stage 15, RNA in situ); 2 more
- Reg-5: (embryonic stage 15, RNA in situ); (embryonic stage 14, RNA in situ); 2 more
- CG46385: (embryonic stage 16, RNA in situ); (embryonic stage 13, RNA in situ); 2 more
- fra: (embryonic stage 14, RNA in situ); (embryonic stage 13, RNA in situ); 2 more
- CG4455: (embryonic stage 13, RNA in situ); (embryonic stage 15, RNA in situ); 2 more
- pot: (embryonic stage 16, RNA in situ); (embryonic stage 13, RNA in situ); 2 more
- fz2: (embryonic stage 14, RNA in situ); (embryonic stage 13, RNA in situ); 2 more
- dyl: (embryonic stage 14, RNA in situ); (embryonic stage 16, RNA in situ); 2 more
- CG43333: (embryonic stage 16, RNA in situ); (embryonic stage 15, RNA in situ); 2 more
- grn: (embryonic stage 16, RNA in situ); (embryonic stage 13, RNA in situ); 2 more
- ImpL1: (embryonic stage 15, RNA in situ); (embryonic stage 14, RNA in situ); 2 more
- CG17121: (embryonic stage 13, RNA in situ); (embryonic stage 16, RNA in situ); 2 more
- D19A: (embryonic stage 16, RNA in situ); (embryonic stage 15, RNA in situ); 2 more
- nolo: (embryonic stage 14, RNA in situ); (embryonic stage 16, RNA in situ); 2 more
- Inx2: (embryonic stage 15, RNA in situ); (embryonic stage 14, RNA in situ); 2 more
- Oseg4: (embryonic stage 13, RNA in situ); (embryonic stage 15, RNA in situ); 2 more
- Vdup1: (embryonic stage 14, RNA in situ); (embryonic stage 13, RNA in situ); 2 more
- Hpd: (embryonic stage 16, RNA in situ); (embryonic stage 14, RNA in situ); 2 more
- Spn42De: (embryonic stage 14, RNA in situ); (embryonic stage 16, RNA in situ); 2 more
- Spn42Da: (embryonic stage 14, RNA in situ); (embryonic stage 15, RNA in situ); 2 more
- Nhe2: (embryonic stage 13, RNA in situ); (embryonic stage 15, RNA in situ); 2 more
- betaCOP: (embryonic stage 14, RNA in situ); (embryonic stage 16, RNA in situ); 2 more
- CG32982: (embryonic stage 13, RNA in situ); (embryonic stage 15, RNA in situ); 2 more
- Acox57D-d: (embryonic stage 15, RNA in situ); (embryonic stage 14, RNA in situ); 2 more
- CG18507: (embryonic stage 13, RNA in situ); (embryonic stage 16, RNA in situ); 2 more
- Ufl1: (embryonic stage 15, RNA in situ); (embryonic stage 16, RNA in situ); 2 more
- en: (embryonic stage 15, RNA in situ); (embryonic stage 13, RNA in situ); 2 more
- CG31559: (embryonic stage 13, RNA in situ); (embryonic stage 16, RNA in situ); 2 more
- CG17321: (embryonic stage 14, RNA in situ); (embryonic stage 15, RNA in situ); 2 more
- E(spl)mbeta-HLH: (embryonic stage 14, RNA in situ); (embryonic stage 15, RNA in situ); 2 more
- ASPP (Ankyrin-repeat, SH3-domain, and Proline-rich-region containing Protein): (embryonic stage 14, RNA in situ); (embryonic stage 13, RNA in situ); 2 more
- twr (twisted bristles roughened eye): (embryonic stage 15, RNA in situ); (embryonic stage 14, RNA in situ); 2 more
- CG9514: (embryonic stage 15, RNA in situ); (embryonic stage 13, RNA in situ); 2 more
- CG8306: (embryonic stage 13, RNA in situ); (embryonic stage 15, RNA in situ); 2 more
- l(3)neo38 (lethal (3) neo38): (embryonic stage 16, RNA in situ); (embryonic stage 15, RNA in situ); 2 more
- Lpin: (embryonic stage 16, RNA in situ); (embryonic stage 14, RNA in situ); 2 more
- CG9372: (embryonic stage 14, RNA in situ); (embryonic stage 13, RNA in situ); 2 more
- snsl: (embryonic stage 13, RNA in situ); (embryonic stage 14, RNA in situ); 2 more
- PH4alphaEFB: (embryonic stage 16, RNA in situ); (embryonic stage 13, RNA in situ); 2 more
- CG8303: (embryonic stage 13, RNA in situ); (embryonic stage 15, RNA in situ); 2 more
- emp: (embryonic stage 14, RNA in situ); (embryonic stage 13, RNA in situ); 2 more
- nrv2: (embryonic stage 14, RNA in situ); (embryonic stage 13, RNA in situ); 2 more
- CG42673 (uncharacterized protein): (embryonic stage 13, RNA in situ); (embryonic stage 16, RNA in situ); 2 more
- Dcp-1: (embryonic stage 16, RNA in situ); (embryonic stage 14, RNA in situ); 2 more
- CG17325: (embryonic stage 16, RNA in situ); (embryonic stage 13, RNA in situ); 2 more
- CG9331: (embryonic stage 16, RNA in situ); (embryonic stage 13, RNA in situ); 2 more
- His2Av: (embryonic stage 15, RNA in situ); (embryonic stage 14, RNA in situ); 2 more
- Cont: (embryonic stage 15, RNA in situ); (embryonic stage 13, RNA in situ); 2 more
- B-H1: (embryonic stage 14, RNA in situ); (embryonic stage 13, RNA in situ); 2 more
- Rcd6: (embryonic stage 16, RNA in situ); (embryonic stage 15, RNA in situ); 2 more
- GstS1: (embryonic stage 15, RNA in situ); (embryonic stage 14, RNA in situ); 2 more
- CG1440: (embryonic stage 15, RNA in situ); (embryonic stage 14, RNA in situ); 2 more
- yellow-e3: (embryonic stage 14, RNA in situ); (embryonic stage 13, RNA in situ); 2 more
- eIF4E1: (embryonic stage 16, RNA in situ); (embryonic stage 15, RNA in situ); 2 more
- Akap200: (embryonic stage 14, RNA in situ); (embryonic stage 15, RNA in situ); 2 more
- Hr39: (embryonic stage 13, RNA in situ); (embryonic stage 14, RNA in situ); 2 more
- CG17271: (embryonic stage 14, RNA in situ); (embryonic stage 15, RNA in situ); 2 more
- Osi6: (embryonic stage 14, RNA in situ); (embryonic stage 15, RNA in situ); 2 more
- neo: (embryonic stage 14, RNA in situ); (embryonic stage 13, RNA in situ); 2 more
- peb: (embryonic stage 15, RNA in situ); (embryonic stage 16, RNA in situ); 2 more
- CG31522: (embryonic stage 16, RNA in situ); (embryonic stage 13, RNA in situ); 2 more
- CG9743: (embryonic stage 14, RNA in situ); (embryonic stage 16, RNA in situ); 2 more
- qsm: (embryonic stage 13, RNA in situ); (embryonic stage 15, RNA in situ); 2 more
- CG13203: (embryonic stage 16, RNA in situ); (embryonic stage 14, RNA in situ); 2 more
- Cpr47Eg: (embryonic stage 14, RNA in situ); (embryonic stage 16, RNA in situ); 2 more
- CG8089: (embryonic stage 16, RNA in situ); (embryonic stage 13, RNA in situ); 2 more
- CG4612: (embryonic stage 15, RNA in situ); (embryonic stage 14, RNA in situ); 2 more
- Cda5: (embryonic stage 13, RNA in situ); (embryonic stage 16, RNA in situ); 2 more
- ab: (embryonic stage 15, RNA in situ); (embryonic stage 14, RNA in situ); 2 more
- Nepl15: (embryonic stage 16, RNA in situ); (embryonic stage 15, RNA in situ); 2 more
- E(spl)m7-HLH: (embryonic stage 15, RNA in situ); (embryonic stage 14, RNA in situ); 2 more
- MICAL-like (MICAL-like): (embryonic stage 13, RNA in situ); (embryonic stage 14, RNA in situ); 2 more
- fj: (embryonic stage 13, RNA in situ); (embryonic stage 16, RNA in situ); 2 more
- TRAM: (embryonic stage 16, RNA in situ); (embryonic stage 14, RNA in situ); 2 more
- Msr-110: (embryonic stage 15, RNA in situ); (embryonic stage 16, RNA in situ); 2 more
- rib: (embryonic stage 16, RNA in situ); (embryonic stage 14, RNA in situ); 2 more
- ERp60: (embryonic stage 15, RNA in situ); (embryonic stage 16, RNA in situ); 2 more
- CG7080: (embryonic stage 13, RNA in situ); (embryonic stage 16, RNA in situ); 2 more
- capu: (embryonic stage 14, RNA in situ); (embryonic stage 13, RNA in situ); 2 more
- ttk: (embryonic stage 16, RNA in situ); (embryonic stage 15, RNA in situ); 2 more
- CG2310: (embryonic stage 15, RNA in situ); (embryonic stage 14, RNA in situ); 2 more
- E(spl)m3-HLH: (embryonic stage 15, RNA in situ); (embryonic stage 14, RNA in situ); 2 more
- brk: (embryonic stage 16, RNA in situ); (embryonic stage 13, RNA in situ); 2 more
- eya: (embryonic stage 13, RNA in situ); (embryonic stage 15, RNA in situ); 2 more
- Ugt50B3: (embryonic stage 13, RNA in situ); (embryonic stage 14, RNA in situ); 2 more
- Ocho: (embryonic stage 13, RNA in situ); (embryonic stage 15, RNA in situ); 2 more
- mey: (embryonic stage 13, RNA in situ); (embryonic stage 15, RNA in situ); 2 more
- klu: (embryonic stage 16, RNA in situ); (embryonic stage 14, RNA in situ); 2 more
- CG5928: (embryonic stage 13, RNA in situ); (embryonic stage 15, RNA in situ); 2 more
